Organism: Saccharomyces cerevisiae S288C
Source: Gene Ontology annotations
Aspect: biological process
Evidence codes: IMP mutant phenotype

Genes annotated directly (1):
- AZF1 (Azf1p): involved in, IMP PMID:11839825; IMP PMID:16467472

Further genes annotated to more specific terms (13):
- GPA2 (guanine nucleotide-binding protein subunit alpha)
- GPB1 (Gpb1p)
- GPB2 (Gpb2p)
- GPR1 (Gpr1p)
- PFK2 (6-phosphofructokinase subunit beta)
- REG2 (protein phosphatase regulator REG2)
- RGT2 (glucose sensor)
- ROD1 (Rod1p)
- SNF3 (glucose sensor)
- STB3 (Stb3p)
- TPK2 (cAMP-dependent protein kinase catalytic subunit TPK2)
- YCK1 (serine/threonine protein kinase YCK1)
- YCK2 (serine/threonine protein kinase YCK2)

GO term: cellular response to carbohydrate stimulus
Any process that results in a change in state or activity of a cell (in terms of movement, secretion, enzyme production, gene expression, etc.) as a result of a carbohydrate stimulus.
Identifier: GO:0071322
Parent terms: is a response to carbohydrate; is a cellular response to oxygen-containing compound
Child terms with annotated genes: carbohydrate mediated signaling (8); cellular response to disaccharide stimulus (1); cellular response to monosaccharide stimulus (13)
